CTD Gene-Chemical Interactions
Organism: Homo sapiens
Source: Harmonizome
Chemical-gene interactions curated from literature

adapalene: CD1D, IL10, RARG, SLC22A2, TLR2
  An adamantane that has formula C28H28O3. (Chemical Entities of Biological Interest Ontology, CHEBI_31174)
ZM 230487: HMOX1, NOS2
OSU03013: AKT1, PDPK1
JB-788: DRD2, HTR1A
silybin-phytosome: ALB, GGT1, GPT, TGFB1
wulingsan: AGT, NPHS1
varenicline: CHRNA3, CHRNA4, CHRNA6, CHRNA7, CHRNB2, CHRNB4
Quipazine: HTR1A
2,4,6-trichlorophenol: PPARG
  A trichlorophenol with phenolic substituents on positions 2, 4 and 6. (Chemical Entities of Biological Interest Ontology, CHEBI_28755)
chrysarobin: IGF1, NR3C1
diapocynin: CCL2, TNF
A 69024: DRD1
Shuangling Fuzheng anticancer preparation: IL2RA, MYC
profenamine: BCHE
667 coumate: CA2, STS
protopanaxatriol: CYP3A4
  A tetracyclic triterpenoid sapogenin (isolated from ginseng and notoginseng) that is that is dammarane which is substituted by hydroxy groups at the 3beta, 6alpha, 12beta and 20 pro-S positions and in which a double bond has been introduced at the 24-25 position. (Chemical Entities of Biological Interest Ontology, CHEBI_75951)
ammodytoxin A: CASP3
proxymetacaine: SLC22A2
Sch 59228: FNTA
2-hydroxyestriol: UGT2B11, UGT2B7
Firemaster BP-6: AHR
Kathon 886: CXCL2, IL1A
butylcyclohexane: CYP1A2
Phenylacetates: HPGD, PON1
LY 341495: FOLH1B
istradefylline: ADORA2A, FOS, GRIA1
epolactaene: POLB
Pyridazines: MAPK1, MAPK3, MCHR1
1,24-dihydroxyvitamin D2: VDR
mecoprop: CRAT, EPHX2, IFNG, TNF
  A racemate comprising equimolar amounts of (R)- and (S)-mecoprop. (Chemical Entities of Biological Interest Ontology, CHEBI_75711)
